DLIT_139, allen brain
Homo sapiens, Human Reference Atlas ASCT+B tables

Located in: cerebral cortex
Organ: allen brain
References: Siletti, Kimberly et al. 2022. "Transcriptomic diversity of cell types across the adult human brain." bioRxiv. https://doi.org/10.1101/2022.10.12.511898; https://doi.org/10.1101/2022.10.12.511898

Gene markers (2):
AC005150.1, RP11-79E3.2
